regulation of calcium ion transmembrane transport via high voltage-gated calcium channel
Bos taurus, Gene Ontology annotations

Any process that modulates the frequency, rate or extent of generation of calcium ion transmembrane transport via high voltage-gated calcium channel.

Identifier: GO:1902514
Parent terms: is a regulation of calcium ion transmembrane transport
Regulates: regulates calcium ion transmembrane transport via high voltage-gated calcium channel
Aspect: biological process
Evidence codes: IBA biological aspect of ancestor; IEA electronic annotation; ISS sequence or structural similarity

Genes annotated directly (3):
- CACNA2D1 (calcium voltage-gated channel auxiliary subunit alpha2delta 1): involved in, IEA
- CACNG6 (calcium voltage-gated channel auxiliary subunit gamma 6): involved in, IBA
- CACNG1 (calcium voltage-gated channel auxiliary subunit gamma 1): involved in, ISS; IBA
